HPS4 (Homo sapiens): relations recorded in curated interaction databases

HPS4 interacts with ATG16L1 (BioGRID) [PMID 37689310]; CUL3 (BioGRID) [PMID 35563538]; DISC1 (IntAct) [PMID 31413325]; DSCR9 (IntAct) [PMID 35914814]; HPS1 (IntAct/HPRD) [PMID 12756248]; RAC1 (IntAct/BioGRID) [PMID 20936779].
HPS4 is in a complex with HPS1 (IntAct/CORUM) [PMID 12756248, 12847290, 14681455, 20048159, 23174301, 23247405 and 2 more].